Organism: Caenorhabditis elegans
Source: WormBase phenotype annotations (part 2 of 2)
Further genes annotated only to more specific terms: 898

Genes whose perturbation gives this phenotype, continued:
- mbtr-1: (RNAi) WBPaper00064339
- pat-2: (RNAi) WBPaper00030951
- T24B8.7: (RNAi) WBPaper00030951
- pold-2: (RNAi) WBPaper00036019
- skr-18: (RNAi) WBPaper00030951
- ddb-1: (RNAi) WBPaper00030951
- imb-3: (RNAi) WBPaper00030951
- psf-2 (putative DNA replication complex GINS protein PSF2): (RNAi) WBPaper00030951; (RNAi) WBPaper00064339
- ostd-1: (RNAi) WBPaper00030951
- mdt-22: (RNAi) WBPaper00030951
- dpy-7: (allele) WBPaper00005747; (RNAi) WBPaper00005815
- ZK856.19: (RNAi) WBPaper00030951
- rpb-11: (RNAi) WBPaper00030951
- osm-5: (allele) WBPaper00004715
- unc-45: (RNAi) WBPaper00030951; (RNAi) WBPaper00036019
- rme-2: (RNAi) WBPaper00030951
- srpa-68: (RNAi) WBPaper00030951
- F29B9.8: (RNAi) WBPaper00030951
- prp-19: (RNAi) WBPaper00030951
- fog-3 (Anti-proliferative protein domain-containing protein): (RNAi) WBPaper00030951
- cdk-8: (allele) WBPaper00048990
- natc-1 (Protein MAK10 homolog): (RNAi) WBPaper00030951
- rhy-1: (RNAi) WBPaper00028496
- bud-31: (RNAi) WBPaper00030951
- smn-1: (RNAi) WBPaper00064339
- R186.8: (RNAi) WBPaper00030951
- let-765: (RNAi) WBPaper00030951
- sars-2: (RNAi) WBPaper00030951
- unc-73: (RNAi) WBPaper00036019
- klp-19: (RNAi) WBPaper00030951
- ZK973.1 (S1 motif domain-containing protein): (RNAi) WBPaper00064339
- arp-1: (RNAi) WBPaper00030951
- vha-1: (RNAi) WBPaper00030951
- mfap-1: (RNAi) WBPaper00030951; (RNAi) WBPaper00036019; (RNAi) WBPaper00064339
- tads-1: (RNAi) WBPaper00030951; (RNAi) WBPaper00064339
- D2030.3: (RNAi) WBPaper00030951
- cel-1: (RNAi) WBPaper00030951; (RNAi) WBPaper00064339
- prp-31: (RNAi) WBPaper00064339
- dpy-5 (Cuticle collagen dpy-5): (allele) WBPaper00005747
- F16B4.5: (RNAi) WBPaper00030951
- ekl-4: (RNAi) WBPaper00030951
- tba-4: (RNAi) WBPaper00030951
- ttbk-4 (non-specific serine/threonine protein kinase): (RNAi) WBPaper00030951
- mdt-17: (RNAi) WBPaper00030951
- sec-6: (RNAi) WBPaper00030951
- gtf-2H1: (RNAi) WBPaper00030951
- lin-53: (RNAi) WBPaper00064339
- uba-1: (RNAi) WBPaper00030951
- K12H4.5: (RNAi) WBPaper00030951
- nmy-2: (RNAi) WBPaper00030951; (RNAi) WBPaper00005735
- uba-2: (RNAi) WBPaper00064339
- cdk-9 (putative cyclin-dependent kinase 9): (RNAi) WBPaper00064339
- sams-5: (RNAi) WBPaper00030951
- mup-4 (Transmembrane matrix receptor MUP-4): (RNAi) WBPaper00030951
- algn-11: (RNAi) WBPaper00030951
- lin-42: (RNAi) WBPaper00036019
- mrpl-13: (RNAi) WBPaper00064339
- nduc-2: (RNAi) WBPaper00030951
- gsa-1: (RNAi) WBPaper00030951; (RNAi) WBPaper00036019
- mrps-2: (RNAi) WBPaper00030951
- ubc-7 (putative ubiquitin-conjugating enzyme E2 7): (RNAi) WBPaper00036019
- wah-1: (RNAi) WBPaper00030951
- copb-2: (RNAi) WBPaper00030951
- tmed-3: (RNAi) WBPaper00064339
- prp-21: (RNAi) WBPaper00030951; (RNAi) WBPaper00036019
- dnj-8: (RNAi) WBPaper00030951
- T20B12.7 (Anamorsin homolog): (RNAi) WBPaper00030951
- uaf-1 (Splicing factor U2AF 65 kDa subunit): (RNAi) WBPaper00036019
- eef-1B.1: (RNAi) WBPaper00030951
- rpb-5: (RNAi) WBPaper00064339
- nduf-6: (RNAi) WBPaper00064339
- Y53C12B.1: (RNAi) WBPaper00030951
- mex-3: (RNAi) WBPaper00064339
- Y6B3B.9: (RNAi) WBPaper00030951
- ada-2: (RNAi) WBPaper00030951
- ZK856.11: (RNAi) WBPaper00030951
- let-60: (RNAi) WBPaper00030951
- elc-1: (RNAi) WBPaper00030951
- sec-20: (RNAi) WBPaper00030951
- F29A7.6: (RNAi) WBPaper00030951
- sqt-3: (allele) WBPaper00005747
- taf-5: (RNAi) WBPaper00030951
- acdh-4: (RNAi) WBPaper00030951
- dyci-1: (RNAi) WBPaper00030951; (RNAi) WBPaper00036019
- mrpl-11: (RNAi) WBPaper00030951
- B0280.9: (RNAi) WBPaper00030951
- K07F5.14: (RNAi) WBPaper00030951
- npp-11: (RNAi) WBPaper00030951
- npp-2: (RNAi) WBPaper00064339
- pes-8: (RNAi) WBPaper00030951
- cdc-5L: (RNAi) WBPaper00064339
- C25A1.16 (uncharacterized protein): (RNAi) WBPaper00036019
- hsf-1: (RNAi) WBPaper00030951
- eif-3.C: (RNAi) WBPaper00064339
- syx-4: (RNAi) WBPaper00030951
- nol-14: (RNAi) WBPaper00030951
- C37H5.5: (RNAi) WBPaper00030951
- hmr-1: (RNAi) WBPaper00030951
- npp-1: (RNAi) WBPaper00030951
- enpl-1: (RNAi) WBPaper00030951
- dhs-4: (RNAi) WBPaper00064339
- Y62E10A.24 (Ribonuclease P protein subunit p20): (RNAi) WBPaper00030951
- fbxa-76: (RNAi) WBPaper00036019
- dlc-1: (RNAi) WBPaper00030951
- dnj-21: (RNAi) WBPaper00030951
- paa-1: (RNAi) WBPaper00030951
- Y75B8A.7: (RNAi) WBPaper00030951; (RNAi) WBPaper00036019
- tag-267: (RNAi) WBPaper00030951
- F58B3.4: (RNAi) WBPaper00030951
- ham-3: (RNAi) WBPaper00030951
- acin-1 (SAP domain-containing protein): (RNAi) WBPaper00064339
- sft-4: (RNAi) WBPaper00030951
- ttr-14: (RNAi) WBPaper00030951
- H35B03.2 (Ribonuclease P protein subunit p30): (RNAi) WBPaper00030951
- rpc-2: (RNAi) WBPaper00036019
- gpaa-1: (RNAi) WBPaper00064339
- pmt-1: (RNAi) WBPaper00030951
- metr-1: (RNAi) WBPaper00030951
- drsh-1: (RNAi) WBPaper00064339
- suco-1: (RNAi) WBPaper00030951
- snr-1: (RNAi) WBPaper00030951
- byn-1: (RNAi) WBPaper00030951; (RNAi) WBPaper00036019
- rpl-12: (RNAi) WBPaper00030951
- skn-1: (allele) WBPaper00003363
- taf-1: (RNAi) WBPaper00030951; (RNAi) WBPaper00064339
- let-23: (allele) WBPaper00004481
- ykt-6: (RNAi) WBPaper00030951
- tsfm-1: (RNAi) WBPaper00030951
- sptf-3: (allele) WBPaper00040151; (RNAi) WBPaper00030951
- atg-2: (allele) WBPaper00042320
- gfm-1: (RNAi) WBPaper00030951
- dpy-13: (allele) WBPaper00005747
- cmtr-1: (RNAi) WBPaper00036019
- knl-2: (RNAi) WBPaper00036019
- mel-46: (RNAi) WBPaper00030951
- rfc-1: (RNAi) WBPaper00030951
- F55F8.3: (RNAi) WBPaper00036019
- hcp-6 (Condensin-2 complex subunit hcp-6): (RNAi) WBPaper00036019; (RNAi) WBPaper00064339
- mom-2: (RNAi) WBPaper00045926
- Y48A6B.3: (RNAi) WBPaper00030951
- cox-5B: (RNAi) WBPaper00064339
- cdt-1: (RNAi) WBPaper00064339
- repo-1: (RNAi) WBPaper00030951
- guk-1: (RNAi) WBPaper00030951
- T22H9.1: (RNAi) WBPaper00030951
- mel-11: (RNAi) WBPaper00030951
- rpn-8: (RNAi) WBPaper00031416
- sfa-1: (RNAi) WBPaper00030951
- F37C12.14: (RNAi) WBPaper00030951
- mar-1: (allele) WBPaper00003363
- pdha-1 (Pyruvate dehydrogenase E1 component subunit alpha;putative pyruvate dehydrogenase E1 component subunit alpha, mitochondrial): (RNAi) WBPaper00030951
- gei-4 (BZIP domain-containing protein): (RNAi) WBPaper00030951; (RNAi) WBPaper00036019
- gop-2: (RNAi) WBPaper00030951
- copg-1 (Coatomer subunit gamma;putative coatomer subunit gamma): (RNAi) WBPaper00030951
- ubc-12: (RNAi) WBPaper00064339
- bub-1 (Mitotic checkpoint serine/threonine-protein kinase bub-1): (RNAi) WBPaper00036019
- egl-38: (allele) WBPaper00003719; (allele) WBPaper00028561
- hmg-1.2: (RNAi) WBPaper00030951
- M117.3: (RNAi) WBPaper00030951
- icp-1: (RNAi) WBPaper00030951; (RNAi) WBPaper00036019
- bop-1: (RNAi) WBPaper00030951
- gld-1: (RNAi) WBPaper00030951
- nipi-3: (RNAi) WBPaper00030951; (RNAi) WBPaper00036019
- lin-59: (allele) WBPaper00003719; (RNAi) WBPaper00030951; (RNAi) WBPaper00036019
- stim-1: (RNAi) WBPaper00030951; (RNAi) WBPaper00036019
- pop-1: (RNAi) WBPaper00005094; (RNAi) WBPaper00036019; (RNAi) WBPaper00033137; 1 more
- lin-49: (allele) WBPaper00003719
- sqt-2: (allele) WBPaper00005747
- rnp-6: (RNAi) WBPaper00030951
- cbp-1: (RNAi) WBPaper00005341
- rev-1: (RNAi) WBPaper00030951
- ndub-10: (RNAi) WBPaper00064339
- nduf-7 (putative NADH dehydrogenase): (RNAi) WBPaper00064339
- tbg-1: (RNAi) WBPaper00030951; (RNAi) WBPaper00036019
- F26A10.2: (RNAi) WBPaper00030951
- ani-1: (RNAi) WBPaper00030951
- 21ur-15583: (allele) WBPaper00039901
- mev-1: (RNAi) WBPaper00030951
- erm-1 (Moesin/ezrin/radixin homolog 1): (RNAi) WBPaper00030951
- hprt-1: (RNAi) WBPaper00030951
- hmg-4: (RNAi) WBPaper00036019
- mrps-23: (RNAi) WBPaper00030951
- pab-1: (RNAi) WBPaper00030951
- cdc-42: (RNAi) WBPaper00030951
- sas-4: (RNAi) WBPaper00030951
- eif-3.F: (RNAi) WBPaper00030951
- npp-6: (RNAi) WBPaper00030951
- elac-2: (RNAi) WBPaper00030951; (RNAi) WBPaper00036019
- ncbp-2: (RNAi) WBPaper00030951; (RNAi) WBPaper00064339
- sas-6: (RNAi) WBPaper00036019
- icln-1: (RNAi) WBPaper00030951
- csnk-1: (RNAi) WBPaper00064339
- dmd-5: (RNAi) WBPaper00030951
- gut-2: (RNAi) WBPaper00030951
- skr-1: (RNAi) WBPaper00030951; (RNAi) WBPaper00064339
- F26D10.24: (RNAi) WBPaper00030951
- ttc-4: (RNAi) WBPaper00030951
- mrps-18.C: (RNAi) WBPaper00030951
- leo-1: (RNAi) WBPaper00030951
- asns-1 (Asparagine synthetase): (RNAi) WBPaper00030951
- sys-1: (RNAi) WBPaper00036019; (RNAi) WBPaper00033137
- srh-49 (Serpentine Receptor, class H): (RNAi) WBPaper00030951
- apc-1: (RNAi) WBPaper00030951
- rho-1: (RNAi) WBPaper00036019
- gsk-3: (RNAi) WBPaper00030951; (RNAi) WBPaper00064339
- sams-4: (RNAi) WBPaper00030951
- inx-8: (RNAi) WBPaper00030951
- bec-1: (RNAi) WBPaper00046972
- exos-4.1 (Putative exosome complex component RRP41): (RNAi) WBPaper00036019
- wrm-1: (RNAi) WBPaper00038377; (RNAi) WBPaper00005341; (RNAi) WBPaper00027745; 1 more
- R12E2.17: (RNAi) WBPaper00031416
- pax-2: (allele) WBPaper00028561
- pho-1: (RNAi) WBPaper00030951
- skr-2: (RNAi) WBPaper00064339
- emb-27: (RNAi) WBPaper00036019
- snx-27: (RNAi) WBPaper00064339
- hlh-2: (RNAi) WBPaper00064339
- cct-1: (RNAi) WBPaper00030951; (RNAi) WBPaper00036019
- C06A5.3: (RNAi) WBPaper00030951
- epg-6: (allele) WBPaper00042320
- dlst-1: (RNAi) WBPaper00030951
- dpy-17 (Cuticle collagen dpy-17): (allele) WBPaper00005747
- hrpu-1: (RNAi) WBPaper00036019
- rpac-40: (RNAi) WBPaper00030951
- dsh-2: (allele) WBPaper00025200
- F10C1.t2: (RNAi) WBPaper00030951
- prp-6: (RNAi) WBPaper00030951
- moa-2: (RNAi) WBPaper00030951
- pars-1: (RNAi) WBPaper00030951
- rsp-7: (RNAi) WBPaper00030951
- snrp-3: (RNAi) WBPaper00030951
- ndub-6: (RNAi) WBPaper00030951
- mir-4812: (RNAi) WBPaper00006051
- pbs-2: (RNAi) WBPaper00031416
- ula-1: (RNAi) WBPaper00030951
- Y79H2A.3: (RNAi) WBPaper00030951
- emc-1: (RNAi) WBPaper00030951
- unc-97: (RNAi) WBPaper00030951
- sup-26: (allele) WBPaper00037660
- spot-1: (RNAi) WBPaper00030951
- let-607: (RNAi) WBPaper00030951
- F54D1.6 (uncharacterized protein): (RNAi) WBPaper00030951; (RNAi) WBPaper00036019
- act-2: (RNAi) WBPaper00030951
- brf-1: (RNAi) WBPaper00030951
- arch-1: (RNAi) WBPaper00064339
- lelo-4: (RNAi) WBPaper00030951
- T23B12.13: (RNAi) WBPaper00030951
- rsp-3: (RNAi) WBPaper00030951
- tbb-2: (RNAi) WBPaper00036019
- let-711: (RNAi) WBPaper00030951
- C29F9.8: (RNAi) WBPaper00030951
- cytb-5.1: (RNAi) WBPaper00030951
- F33D11.10: (RNAi) WBPaper00064339
- C23H3.5: (RNAi) WBPaper00030951
- cpf-1: (RNAi) WBPaper00030951; (RNAi) WBPaper00036019
- snap-1: (RNAi) WBPaper00030951; (RNAi) WBPaper00036019
- bar-1: (RNAi) WBPaper00030951; (RNAi) WBPaper00036019
- cki-1: (RNAi) WBPaper00029347
- ajm-1: (RNAi) WBPaper00036019
- cdt-2: (RNAi) WBPaper00030951
- him-4 (EGF-like domain-containing protein;Ig-like domain-containing protein): (RNAi) WBPaper00036019
- hop-1: (RNAi) WBPaper00064339
- xrn-2: (RNAi) WBPaper00036019
- iars-1: (RNAi) WBPaper00030951
- C16C10.1: (RNAi) WBPaper00030951
- hrpk-1: (RNAi) WBPaper00064339
- rps-29: (RNAi) WBPaper00036019
- par-5: (RNAi) WBPaper00030951; (RNAi) WBPaper00005735
- exos-9: (RNAi) WBPaper00036019
- clpp-1: (RNAi) WBPaper00030951
- ant-1.3: (RNAi) WBPaper00030951
- vha-13: (RNAi) WBPaper00030951
- lit-1: (allele) WBPaper00027345; (RNAi) WBPaper00036019; (RNAi) WBPaper00005341; 1 more
- prp-40: (RNAi) WBPaper00030951
- smgl-1 (Neuroblastoma-amplified sequence): (RNAi) WBPaper00030951
- lpin-1: (RNAi) WBPaper00030951
- inx-11: (RNAi) WBPaper00030951
- kin-10: (RNAi) WBPaper00064339
- dhc-1: (allele) WBPaper00030897
- mdt-30: (RNAi) WBPaper00030951
- rbmx-2: (RNAi) WBPaper00036019
- uri-1: (RNAi) WBPaper00030951
- tln-1: (RNAi) WBPaper00030951; (RNAi) WBPaper00036019
- mrpl-23: (RNAi) WBPaper00030951
- dab-1: (RNAi) WBPaper00006219; (RNAi) WBPaper00030951
- apr-1: (RNAi) WBPaper00031416; (RNAi) WBPaper00005341
- fat-2: (RNAi) WBPaper00030951
- K10C3.4: (RNAi) WBPaper00064339
- myo-3: (RNAi) WBPaper00030951
- nol-16: (RNAi) WBPaper00030951
- tin-44: (RNAi) WBPaper00030951; (RNAi) WBPaper00064339
- gpi-1: (RNAi) WBPaper00064339
- nos-2: (RNAi) WBPaper00036019
- egl-44: (allele) WBPaper00044057
- plc-3: (RNAi) WBPaper00030951
- egl-15 (Myoblast growth factor receptor egl-15;receptor protein-tyrosine kinase): (RNAi) WBPaper00030951
- prp-38: (RNAi) WBPaper00030951
- egl-46: (allele) WBPaper00044057; (allele) WBPaper00059324
- prp-17 (Pre-mRNA-processing factor 17): (RNAi) WBPaper00064339
- hrpf-1: (RNAi) WBPaper00064339
- F39B1.t2 (tRNA-Lys): (RNAi) WBPaper00006051
- mcm-4: (RNAi) WBPaper00036019
- epn-1: (RNAi) WBPaper00030951
- tin-9.2: (RNAi) WBPaper00036019
- dcaf-13: (RNAi) WBPaper00030951
- znf-593: (RNAi) WBPaper00030951
- Y41D4B.11: (RNAi) WBPaper00030951
- mrps-21: (RNAi) WBPaper00030951
- cct-2: (RNAi) WBPaper00030951
- cey-3: (RNAi) WBPaper00064339
- ctn-1: (RNAi) WBPaper00064339
- nhr-49: (RNAi) WBPaper00030951
- E03H4.8: (RNAi) WBPaper00064339
- rha-2 (Putative ATP-dependent RNA helicase rha-2): (RNAi) WBPaper00030951
- pri-1: (RNAi) WBPaper00036019
- ldb-1: (RNAi) WBPaper00030951
- cwc-15: (RNAi) WBPaper00030951
- gldi-7: (RNAi) WBPaper00030951
- erp-44.1: (RNAi) WBPaper00030951
- orc-1: (RNAi) WBPaper00036019
- him-14: (RNAi) WBPaper00036019
- baf-1: (RNAi) WBPaper00036019
- F31C3.6: (RNAi) WBPaper00030951; (RNAi) WBPaper00064339
- ftt-2: (RNAi) WBPaper00030951
- Y92C3B.4: (RNAi) WBPaper00036019
- mog-4: (RNAi) WBPaper00036019
- acox-1.1: (RNAi) WBPaper00064339
- rps-17: (RNAi) WBPaper00064339
- cct-4: (RNAi) WBPaper00030951
- let-4: (RNAi) WBPaper00030951
- unc-32: (RNAi) WBPaper00030951
- lsm-4: (RNAi) WBPaper00030951
- imb-1: (RNAi) WBPaper00064339
- mrpl-17 (Large ribosomal subunit protein bL17m): (RNAi) WBPaper00030951
- cyb-3: (RNAi) WBPaper00036019
- fbf-1: (RNAi) WBPaper00030951
- epi-1: (RNAi) WBPaper00030951; (RNAi) WBPaper00036019
- tlk-1: (RNAi) WBPaper00036019
- gpn-1: (RNAi) WBPaper00036019
- vap-2: (RNAi) WBPaper00030951
- mir-1829.3: (RNAi) WBPaper00006051
- letm-1: (RNAi) WBPaper00030951
- rft-1: (RNAi) WBPaper00030951
- T27F6.6 (Putative neutral sphingomyelinase): (RNAi) WBPaper00030951
- dars-1: (RNAi) WBPaper00030951
- snfc-5: (RNAi) WBPaper00030951
- cct-8: (RNAi) WBPaper00030951
- act-5 (Actin): (RNAi) WBPaper00030951
- rnt-1: (allele) WBPaper00026860
- F55F10.1: (RNAi) WBPaper00030951; (RNAi) WBPaper00036019
- ugt-59: (RNAi) WBPaper00030951
- crn-3: (RNAi) WBPaper00030951
- C48B4.9: (RNAi) WBPaper00030951
- mig-6: (RNAi) WBPaper00030951; (RNAi) WBPaper00036019
- F53E2.2: (RNAi) WBPaper00036019
- mdt-18: (RNAi) WBPaper00030951
- ref-2: (allele) WBPaper00059400
- let-268 (Procollagen-lysine,2-oxoglutarate 5-dioxygenase): (RNAi) WBPaper00030951
- cox-11: (RNAi) WBPaper00030951
- F13H8.2 (Small-subunit processome Utp12 domain-containing protein): (RNAi) WBPaper00030951
- wdr-46: (RNAi) WBPaper00036019
- lig-1: (RNAi) WBPaper00030951
- adss-1: (RNAi) WBPaper00030951
- C53H9.2: (RNAi) WBPaper00030951
- mrps-22: (RNAi) WBPaper00030951
- rpl-23A.2: (RNAi) WBPaper00030951
- trd-1: (RNAi) WBPaper00030951
- helq-1: (RNAi) WBPaper00036019
- tkt-1: (RNAi) WBPaper00030951
- F57B10.8: (RNAi) WBPaper00030951
- zfh-2: (RNAi) WBPaper00030951; (RNAi) WBPaper00036019
- tag-296: (RNAi) WBPaper00064339
- B0280.17: (RNAi) WBPaper00036019
- ZK686.2: (RNAi) WBPaper00030951; (RNAi) WBPaper00036019
- use-1: (RNAi) WBPaper00030951
- C16A3.6: (RNAi) WBPaper00030951
- zipt-7.1 (Zinc transporter zipt-7.1): (RNAi) WBPaper00036019
- H06I04.3: (RNAi) WBPaper00030951; (RNAi) WBPaper00036019
- hic-1: (RNAi) WBPaper00036019
- mom-5: (RNAi) WBPaper00029120; (RNAi) WBPaper00031416
- F26H9.5: (RNAi) WBPaper00064339
- lgl-1: (RNAi) WBPaper00036019
- nuo-6: (RNAi) WBPaper00030951
- pars-2: (RNAi) WBPaper00030951
- col-117: (RNAi) WBPaper00030951
- efl-3: (RNAi) WBPaper00030951
- sma-2: (allele) WBPaper00005747
- T14B4.3: (RNAi) WBPaper00030951
- penr-1: (RNAi) WBPaper00030951
- rpl-4: (RNAi) WBPaper00064339
- rps-8: (RNAi) WBPaper00030951; (RNAi) WBPaper00036019
- bus-24: (RNAi) WBPaper00030951
- cpsf-1: (RNAi) WBPaper00036019
- gex-3: (allele) WBPaper00039986; (RNAi) WBPaper00030951
- wee-1.3: (RNAi) WBPaper00030951
- dig-1: (allele) WBPaper00004481
- eas-1: (RNAi) WBPaper00030951
- syf-1: (RNAi) WBPaper00036019; (RNAi) WBPaper00064339
- rbm-34: (RNAi) WBPaper00030951
- trr-1: (RNAi) WBPaper00030951
- copa-1: (RNAi) WBPaper00030951
- mec-3: (allele) WBPaper00038207
- abi-1: (RNAi) WBPaper00030951
- R07H5.9: (RNAi) WBPaper00030951
- mrpl-15: (RNAi) WBPaper00064339
- kin-2: (RNAi) WBPaper00030951
- mrpl-50: (RNAi) WBPaper00030951
- vha-8: (RNAi) WBPaper00030951
- cpr-9: (RNAi) WBPaper00030951
- C26F1.3: (RNAi) WBPaper00030951
- rpoa-49: (RNAi) WBPaper00030951
- cdk-1 (Cyclin-dependent kinase 1): (RNAi) WBPaper00036019
- F46B6.6: (RNAi) WBPaper00030951
- mps-1: (RNAi) WBPaper00005801
- gon-2: (RNAi) WBPaper00064339
- F55F8.2: (RNAi) WBPaper00030951
- Y53C10A.15: (RNAi) WBPaper00030951
- Y110A7A.7 (Fungal lipase-type domain-containing protein): (RNAi) WBPaper00030951
- glp-1: (allele) WBPaper00003363
- div-1: (RNAi) WBPaper00036019
- btb-4: (RNAi) WBPaper00030951
- bud-13: (RNAi) WBPaper00030951
- T01B7.5: (RNAi) WBPaper00030951
- par-1 (Serine/threonine-protein kinase par-1): (allele) WBPaper00040201; (RNAi) WBPaper00005735
- K11D9.5 (ncRNA): (RNAi) WBPaper00030951
- ZK899.2: (RNAi) WBPaper00030951; (RNAi) WBPaper00036019
- F23H11.2 (TATA box-binding protein-associated factor RNA polymerase I subunit B): (RNAi) WBPaper00030951
- cerk-1: (RNAi) WBPaper00064339
- trmt-10C.2 (tRNA MethylTransferase): (RNAi) WBPaper00030951
- trm-61A: (RNAi) WBPaper00030951
- F20D6.11: (RNAi) WBPaper00036019
- glp-4: (RNAi) WBPaper00030951
- tdpt-1: (RNAi) WBPaper00064339
- let-716: (RNAi) WBPaper00036019
- eif-2Bgamma: (RNAi) WBPaper00030951
- set-16: (RNAi) WBPaper00030951
- Y19D2B.1: (RNAi) WBPaper00030951
- mig-22 (Chondroitin sulfate synthase mig-22): (RNAi) WBPaper00030951
- mrpl-48: (RNAi) WBPaper00030951
- prp-3: (RNAi) WBPaper00030951
- ceh-34 (Homeobox protein ceh-34): (RNAi) WBPaper00033137
- plk-1: (RNAi) WBPaper00036019
- col-108 (Nematode cuticle collagen N-terminal domain-containing protein): (RNAi) WBPaper00030951
- ntl-2.1: (RNAi) WBPaper00030951
- hlh-12: (RNAi) WBPaper00030951; (RNAi) WBPaper00036019
- C07H6.10: (allele) WBPaper00026922; (RNAi) WBPaper00030951
- vha-9: (RNAi) WBPaper00030951
- Y65B4A.2: (RNAi) WBPaper00030951
- cacn-1: (RNAi) WBPaper00045459
- F56B3.4: (RNAi) WBPaper00030951
- cyd-1: (RNAi) WBPaper00030951; (RNAi) WBPaper00036019
- iars-2: (RNAi) WBPaper00030951
- tct-1 (Translationally-controlled tumor protein homolog): (RNAi) WBPaper00030951
- agef-1 (SEC7 domain-containing protein): (RNAi) WBPaper00030951
- ech-1.2: (RNAi) WBPaper00030951
- egl-45: (RNAi) WBPaper00030951
- lin-12: (allele) WBPaper00004481; (allele) WBPaper00039839; (RNAi) WBPaper00030951
- utp-11: (RNAi) WBPaper00030951
- pat-4: (RNAi) WBPaper00030951
- gldi-11: (RNAi) WBPaper00030951
- F54C9.9: (RNAi) WBPaper00030951; (RNAi) WBPaper00036019
- deb-1: (RNAi) WBPaper00036019
- nduf-2.2: (RNAi) WBPaper00030951
- F30A10.9: (RNAi) WBPaper00030951; (RNAi) WBPaper00036019
- dbr-1: (RNAi) WBPaper00030951
- cul-2: (RNAi) WBPaper00036019
- F49C12.12 (DUF1648 domain-containing protein;Ribonuclease kappa): (RNAi) WBPaper00030951
- snap-29: (RNAi) WBPaper00030951
- sna-2: (RNAi) WBPaper00036019
- E02H1.1: (RNAi) WBPaper00030951
- sna-3: (RNAi) WBPaper00036019
- eif-2Bdelta: (RNAi) WBPaper00030951
- F07E5.5: (RNAi) WBPaper00030951
- T20B12.3: (RNAi) WBPaper00030951; (RNAi) WBPaper00036019
- sur-6: (RNAi) WBPaper00064339
- gldi-1: (RNAi) WBPaper00030951
- alh-13 (Glutamate 5-kinase): (RNAi) WBPaper00030951
- gas-1 (putative NADH dehydrogenase): (RNAi) WBPaper00030951
- dpy-18: (allele) WBPaper00005747
- F10E9.5: (RNAi) WBPaper00030951; (RNAi) WBPaper00036019
- ran-4: (RNAi) WBPaper00064339
- apx-1: (allele) WBPaper00003363
- rpl-27: (RNAi) WBPaper00064339
- nola-3: (RNAi) WBPaper00036019
- tba-9: (allele) WBPaper00036195
- elpc-1: (RNAi) WBPaper00064339
- hmp-2: (RNAi) WBPaper00030951; (RNAi) WBPaper00064339
- vab-23: (RNAi) WBPaper00030951
- cdc-25.1: (RNAi) WBPaper00064339
- unc-6: (allele) WBPaper00004481
- spcs-3: (RNAi) WBPaper00030951
- tfg-1: (RNAi) WBPaper00030951
- spg-7: (RNAi) WBPaper00030951; (RNAi) WBPaper00064339
- Y47G6A.15: (RNAi) WBPaper00030951
- ZK512.2: (RNAi) WBPaper00036019
- ces-2: (RNAi) WBPaper00064339
- usp-39: (RNAi) WBPaper00030951
- ccnk-1: (RNAi) WBPaper00030951
- sor-1: (allele) WBPaper00027128; (RNAi) WBPaper00036019
- vars-1: (RNAi) WBPaper00030951
- hda-1 (Histone deacetylase 1): (RNAi) WBPaper00030951; (RNAi) WBPaper00036019
- lars-2: (RNAi) WBPaper00064339
- rpn-6.1: (RNAi) WBPaper00036019
- mbk-2: (RNAi) WBPaper00006085
- rpl-18: (RNAi) WBPaper00030951
- F25H2.12: (RNAi) WBPaper00030951
- lin-23: (allele) WBPaper00025079; (RNAi) WBPaper00030951
- aho-3: (RNAi) WBPaper00064339
- K03B4.1: (RNAi) WBPaper00030951
- W06E11.1: (RNAi) WBPaper00030951
- ncbp-1: (RNAi) WBPaper00030951
- F54C9.12: (RNAi) WBPaper00030951
- pdcd-2: (RNAi) WBPaper00030951
- bli-5: (allele) WBPaper00005747
- pat-10: (RNAi) WBPaper00030951
- sco-1: (RNAi) WBPaper00030951
- epg-2: (RNAi) WBPaper00030951
- asna-1: (RNAi) WBPaper00029101
- prp-9 (Matrin-type domain-containing protein): (RNAi) WBPaper00036019
- ZK632.2: (RNAi) WBPaper00030951
- xpo-2 (Exportin-2;Exportin-2 C-terminal domain-containing protein): (RNAi) WBPaper00030951
- mep-1: (RNAi) WBPaper00036019
- fubl-4: (RNAi) WBPaper00030951
- ints-1 (Integrator complex subunit 1 RPB2-binding domain-containing protein): (RNAi) WBPaper00030951; (RNAi) WBPaper00064339
- rde-3: (allele) WBPaper00067134
- ndua-2: (RNAi) WBPaper00064339
- ahcy-1: (RNAi) WBPaper00030951; (RNAi) WBPaper00064339
- imb-2: (RNAi) WBPaper00030951
- yars-2: (RNAi) WBPaper00036019
- rpoa-12: (RNAi) WBPaper00030951
- frm-10 (FERM domain-containing protein 8): (RNAi) WBPaper00030951
- iff-2: (RNAi) WBPaper00030951
- mcm-5: (RNAi) WBPaper00036019
- hpo-31: (RNAi) WBPaper00030951
- erfa-1: (RNAi) WBPaper00030951
- garr-1 (putative H/ACA ribonucleoprotein complex subunit 1-like protein): (RNAi) WBPaper00030951
- yju-2: (RNAi) WBPaper00030951
- erfa-3: (RNAi) WBPaper00030951
- cmd-1: (RNAi) WBPaper00030951
- ggtb-1: (RNAi) WBPaper00036019
- dcp-66: (RNAi) WBPaper00030951; (RNAi) WBPaper00064339
- swsn-7: (RNAi) WBPaper00030951
- snu-13 (Small nuclear ribonucleoprotein associated homolog 13): (RNAi) WBPaper00030951
- nifk-1: (RNAi) WBPaper00030951

Phenotype: pattern of transgene expression variant
Any variation in the cellular or subcellular pattern of expression of a gene product produced by exogenous DNA that has been introduced into the organism compared to its expression in control animals.
Identifier: WBPhenotype:0000961
Parent terms: is a pattern of gene expression variant; is a transgene expression variant
Child terms with annotated genes: transgene subcellular localization variant (1242); ectopic expression transgene (154)
